# peptide uptake by intestinal cell decreased WBPhenotype:0002082

Organism: Caenorhabditis elegans
Source: WormEnrichr library Phenotypes WormBase 2018
Set type: genes associated with a phenotype

Genes (45):
acdh-3, aip-1, apm-1, asp-3, B0041.5, B0041.8, cah-3, ceh-88, dif-1, dsc-4, eak-7, elo-2, elt-2, F54C9.7, F56C9.3, hda-1, hil-3, hsb-1, knl-2, lipl-5, lmp-1, ltah-1.2, lys-1, lys-7, mif-3,
mtl-2, nhx-2, nlp-3, nspg-6, pabp-2, pck-2, pept-1, pes-9, rab-1, rict-1, rpl-9, rps-14, rps-17, rps-23, sft-4, skr-3, spin-1, spl-1, T08G5.1, ugt-61
